Disease: Carcinoma of bladder
Species: Homo sapiens
Database: DisGeNET, all sources
UMLS: C0699885
Class: Neoplastic Process

Score 0.3 or more (18):
- HRAS (HRas proto-oncogene, GTPase)
- FGFR3 (fibroblast growth factor receptor 3)
- ERCC2 (ERCC excision repair 2, TFIIH core complex helicase subunit)
- MTOR (mechanistic target of rapamycin kinase)
- TSC1 (TSC complex subunit 1)
- ATM (ATM serine/threonine kinase)
- NOTCH1 (notch receptor 1)
- KDM6A (lysine demethylase 6A)
- STAG2 (STAG2 cohesin complex component)
- ERBB3 (erb-b2 receptor tyrosine kinase 3)
- NOTCH2 (notch receptor 2)
- MDM4 (MDM4 regulator of p53)
- RB1 (RB transcriptional corepressor 1)
- EPHA4 (EPH receptor A4)
- FANCC (FA complementation group C)
- TTN (titin)
- TBL1XR1 (TBL1X/Y related 1)
- PEAK1 (pseudopodium enriched atypical kinase 1)

Score 0.1 to 0.3 (101):
PSCA, TACC3, SLC14A1, PAG1, CASC11, CWC27, CDKAL1, MYNN, NAT1, NAT2, AKT1, APEX1, XIAP, AR, ATP7A, CCND1, BCL2, CASP3, CD44, CDK2, CDKN2A, CLK3, CTNNB1, CYP1A1, NQO1,
E2F3, EGF, EGFR, ELAVL3, ERBB2, EZH2, GPX1, GSTM1, GSTM2, GSTP1, GSTT1, HIF1A, HMGB1, IFNG, IGF1, IL6, CXCL8, MDM2, MMP2, MMP9, MT-CO2, MTHFR, MYC, NUMA1, OGG1,
ABCB1, PIK3CA, PIK3CB, PIK3CD, PIK3CG, PPARG, MAPK1, MAPK3, PTEN, PTGS2, SOD2, STAT3, TERT, TGFB1, TLR4, TNF, TP53, UPK2, VEGFA, VEGFC, VIM, XPC, XRCC1, XRCC3, TP63,
JRK, YAP1, RASSF1, NBEA, HPGDS, CD274, KRT20, UGT1A10, UGT1A8, RNF43, FSD1, CLPTM1L, FSD1L, SLCO6A1, FMN1, GSTK1, MALAT1, LIAT1, MIR143, MIR145, MIR21, UCA1, LINC02871, MTCO2P12, LOC110806263,
H3P10

Score below 0.1, mostly text-mined (1985):
ACTB, CDH1, CDK4, CDK6, CDKN1A, CYP1A2, DNMT1, E2F1, ERCC1, FN1, IGF2, IL2, KRAS, MET, MMP1, POU5F1, PRTN3, AURKA, TWIST1, UVRAG, ZEB2, BLCAP, MIR205, POU5F1P3, POU5F1P4,
ARHGDIB, CD47, CTLA4, CYP1B1, CYP2E1, ELAVL2, FGF2, FOXM1, HYAL1, MLH1, MSH2, PKM, RPE65, CCL2, CXCL12, ZEB1, CKAP4, SMUG1, CERS2, TUG1, DAB2IP, MIR100, MIR146A, MIR200C, MIR214,
MIR34A, APC, KLK3, FAS, BSG, KLF5, CAV1, CDKN2B, MAPK14, CSF2, EPHB2, ESR1, FGFR2, IFNA1, IFNA13, IL1B, CD82, PDCD1, PLK1, MAP2K7, UGT1A, CXCR4, TBC1D9, GAS5, HEPACAM,
H19, MIR99A, AOC1, BMI1, CCND3, CCNE1, CLU, CRYZ, CYP2D6, BRINP1, FGFR1, FOXO1, GATA3, GJB2, GLI1, GSN, FOXA1, HSP90AA1, IL1A, IL4, KDR, LASP1, MTR, MUC1, PCNA,
SHBG, SOX2, SULT1A1, TIMP2, ABCC3, TNFRSF10A, MBD2, ATG7, SUB1, UHRF1, DEPDC1, MIR10B, MIR130B, MIR141, MIR182, MIR183, MIR193A, MIR203A, MIR29C, HOTAIR, SNHG16, FASLG, ARR3, BRCA1, CA9,
CASP8, CASR, RUNX3, CRK, CXADR, ERCC5, ERCC6, ESR2, FOXO3, GABPA, GSTA1, ICAM1, IFI27, ILK, IDO1, ITGA3, ITGB1, MMP13, MRE11, NFE2L2, NFKB1, PRKAA2, PRKAR1A, PSMD9, PTBP1,
BRD2, S100A4, SFRP1, SNAI1, FSCN1, SPG7, UBC, NR1H2, VDR, XIST, KLF4, NR1I3, TRIM13, ZNRD2, MRPL28, DCTN6, NID2, PCDH17, NXT1, TMED7, GDE1, MEG3, METTL3, ACKR3, TICAM2,
MIR139, MIR155, MIR195, MIR210, MIR133B, CXADRP1, TMED7-TICAM2, H3P9, H3P23, ABO, PARP1, ASS1, COMT, CSF3, DAPK1, DCN, GADD45A, DNMT3B, EDN1, ERCC4, FASN, XRCC6, GJA1, NR3C1, GSK3B,
HAS1, HSPA4, IGF1R, KISS1, KRT14, MDK, MMP7, MRC1, MUC7, MXI1, NME1, NOS3, PRKAA1, PRKAB1, PRKCA, MAPK8, PVT1, RARB, RNH1, RPS6KB1, S100A8, S100A9, SLC2A1, SLC5A2, SOX4,
SPARC, THBS1, TP73, TYMS, AIMP2, TFPI2, KMT2D, HMGA2, NCOA3, TNFSF10, TRIP13, CD163, GRAP2, KIF20B, AHSA1, POSTN, WIF1, PHLPP2, TRIM29, RNF19A, LRIG1, POLDIP2, EIF5A2, SLC12A9, TP53INP2,
GOLPH3, HMGN5, COL18A1, ARHGAP24, MTDH, MIR106B, MIR19A, MIR200A, MIR221, MIR222, MIR223, MIR335, MIR370, MIR4435-2HG, MIR429, MIR497, CD24, PCAT1, BLACAT1, ADM, AGT, ALB, ANXA1, STS, AVP,
BDNF, BMP4, BRAF, CASP9, CCNB1, CD40, CDC20, CDKN1B, CFL1, CHEK1, CKS2, CMA1, CREB1, CYP2A6, CYP2A13, CYP2B6, DAB2, TIMM8A, TYMP, EDNRB, EIF4EBP1, ELK1, ERBB4, FHIT, FUT4,
GLI2, GLS, CXCL1, GSTZ1, HGF, HMGB3, HSPB1, HSPB2, IFNA2, IL1RN, CXCR2, IL10, IL15, IL17A, KRT5, KRT7, LDHA, LUM, EPCAM, MAD2L1, MCL1, CD46, MGMT, MIF, MMP12,
ABCC1, NBN, NNMT, NOS2, PNP, NPM1, NRAS, NT5E, SERPINE1, PAX6, PDGFRB, PIK3R1, PLAU, PLCL1, POLB, PPARA, PRKDC, MAPK7, PTGS1, PTK2, RELA, ROCK1, SATB1, SCD, CXCL5,
SDC1, SLC11A1, SLC16A1, SLC22A3, SNAP25, SPINK1, SPP1, SYT1, TGFA, TGFB2, TIMP1, TIMP3, TOP2A, UBE2N, UPK1B, UGT2B7, WNT5A, XRCC4, XRCC5, YWHAZ, BTG2, DEK, TAGLN2, AKR1C3, ALKBH1,
HSPB3, SOCS3, GSTO1, ROCK2, GDF15, HERPUD1, SCO2, LRPPRC, TUBB3, ARL6IP5, OIP5, MMRN1, SIRT1, TMEFF2, AGO2, PDCD4, MCAT, MCTS1, CARD10, UBIAD1, IL22, WWOX, XAF1, AS3MT, USP28,
CIP2A, SENP2, GORASP1, WNK1, CD276, LOXL4, SNHG7, SFXN1, MSI2, IQGAP3, PIGU, FSIP1, MED19, ZEB1-AS1, MIR107, MIR126, MIR132, MIR144, MIR148A, MIR17, MIR186, MIR192, MIR200B, MIR204, MIR224,
MIR23B, MIR29B1, MIR31, MIR96, MIR373, MIR451A, MIR146B, MIR494, MIR301B, LINC00958, COMMD3-BMI1, SPRY4-IT1, ACTN4, PLIN2, AGL, AGTR1, AKT2, ALCAM, ALDH2, ALPI, ALPP, ANG, ANGPT2, ANXA2, APAF1,
APRT, ATF3, AXL, BCL2L1, BGN, BLM, VPS51, CACNA1A, DDR1, CALR, CCK, CCNA2, CCND2, CD14, CD40LG, CDKN1C, CCR4, CCR5, COL5A2, CLDN4, CREBBP, CYP2C19, CYP4B1, CYP19A1, DAP,
DBN1, DEFB4A, DMBT1, DNMT3A, DPP4, S1PR1, EFNA1, EGR1, EPHA2, EIF4E, CTTN, EPHX1, ESRRA, ETS1, ETS2, FABP4, FGF3, FGF4, FGF13, FOXJ1, FLNA, FLT1, FOS, FOSB, GNAS,
GPT, GRN, MSH6, GUSB, HAS2, HDAC2, HLA-DOA, HNF4G, HNRNPD, HNRNPF, HNRNPK, HOXB5, HPR, HTC2, IAPP, IGF2R, IGFBP2, IGFBP3, IGFBP5, IL5RA, IL6ST, CXCL10, ITGA5, JAK2, JARID2,
JUN, KCNJ11, KPNA2, KRT19, LEP, LGALS1, LGALS3, LIMK2, LRP6, LTA, TACSTD2, SMAD4, MCM5, MAP3K5, MFAP1, MMP3, MMP11, MMP14, MPO, MSH3, MST1R, MT1E, MT3, MT-CO1, MTRR,
MYCL, MYCN, NAIP, GNE, YBX1, NTRK1, PAK1, PRKN, PCDH8, PFKFB4, SERPINA1, SERPINB5, PLG, PML, PON1, MAP2K1, PRSS3, RAB27A, RAD23B, RAF1, RARA, OPN1LW, RGS2, ROS1, RRM2,
RTKN, RXRA, SAI1, ST3GAL1, SLC2A3, SLC19A1, SOD1, SOX9, SOX11, SPAM1, SSRP1, STAT1, STK11, TAGLN, MAP3K7, TBP, TBX2, TEAD1, TERC, TGFBR1, THOP1, TLR2, CRISP2, UPK3A, ZNF35,
ZNF224, PAX8, RASSF7, FOSL1, CDR3, MLRL, ARID1A, FZD4, RECK, DOC2A, PPM1D, BECN1, IL18R1, CFLAR, PROM1, KAT2B, NR1I2, GPRC5A, CCNE2, DCLK1, AURKB, ABCG2, RASAL2, RGS6, SART3,
HDAC9, HDAC4, DLGAP5, MTSS1, MFN2, RBX1, SRA1, HDAC6, CHAF1A, KIF20A, NAMPT, EBI3, AKR1A1, PRMT5, UBD, KHDRBS1, CTCF, HPSE, RALBP1, RAB40B, FERMT2, GLIPR1, FAM107A, LZTS1, PMF1,
KLF8, CLCA4, MLXIP, TPX2, RHOBTB2, DICER1, CADM1, PRPF31, AGO1, BBC3, SGSM3, HIPK2, PYCARD, MYLIP, FOXP3, ZMYND10, MED15, IL17D, FGFRL1, GPR87, TLR9, ROBO4, TRPM7, PIWIL2, CEP55,
LARP6, NLRP2, URGCP, ST6GALNAC1, PBK, ACSS2, MYDGF, LTB4R2, GPR137, PCBP4, GFOD3P, NDRG2, KIDINS220, MIB1, SEMA6A, IL21, GNB4, PBOV1, DERL1, MUL1, VANGL1, MAGT1, SPZ1, FOXD2-AS1, ATAD1,
CREB3L1, ALKBH8, AZIN2, GSTO2, S100A16, CEP128, IL23R, CMTM8, CBLL2, PRSS55, UNC5B, SKA1, MARCHF8, IL27, ASPM, IFNL2, NEAT1, HNF1A-AS1, LINC00641, AATBC, DLX6-AS1, TRIM59, GADL1, HAGLR, LINC01194,
MIRLET7C, MIR137, MIR140, MIR142, MIR149, MIR150, MIR152, MIR154, MIR15B, MIR18A, MIR191, MIR197, MIR199A1, MIR199A2, MIR26B, MIR27B, MIR29B2, MIR93, MIR98, ZFAS1, MIR323A, DUXAP8, DUXAP9, MIR409, MIR490,
MIR499A, LINC00273, MIR411, MIR532, MIR576, MIR582, MIR590, MIR608, CARMN, POTEF, CCR2, MIR877, MIR708, CALML3-AS1, DEFB4B, MIR1247, MIR1180, MIR1178, MIR663B, MIR4295, MAGI2-AS3, HIF1A-AS2, MIR5195, LSINCT5, GHET1,
CDR1-AS, AADAC, ACHE, ACR, ACP3, ACTA2, ACTN1, ACVR1B, ADAM10, ADH1B, ADH1C, JAG1, AGTR2, AHR, AK4, ALDH1A1, ALOX5, AMBP, ANGPT1, ANXA3, AOC2, AOX1, BIRC3, BIRC5, APOA1,
APOA4, APP, AQP4, ARAF, ATIC, ATP7B, ATR, BAX, BCL2A1, BCL6, CEACAM1, BRCA2, ZFP36L1, BST2, KLF9, BUB1B, TSPO, CALCR, CALD1, CALM1, CALM2, CALM3, CAMP, CASP2, CAT,
RUNX2, RUNX1, CBS, KRIT1, CCNH, CD27, CD80, CD86, CD59, CD68, CD74, CD81, CDK1, CDC6, CDC25C, CDC42, CDH2, CDH13, CDK7, CDK9, CEACAM5, CEBPA, CEBPB, CETN3, CFL2,
CTSC, CFTR, CGA, CEACAM3, CEACAM7, AKR1C4, CHGA, CHGB, CHRM3, CIRBP, CISH, TPP1, CCR7, CCR8, ABCC2, COL1A2, COL3A1, COL4A1, COL6A3, COL10A1, COL11A2, COL13A1, SLC31A1, MAP3K8, COX7B,
CPS1, CPT1B, CRAT, CRKL, CSF3R, VCAN, CST3, CSTF2, CSTP1, CCN2, CTH, CTNNA2, CTSD, CTSS, CUX1, CYP3A4, CYP3A5, CYP27A1, DAPK3, DBH, DCC, DCK, DCX, AKR1C1, DFFA,
DHCR24, DHFR, DIO3, DLG1, SARDH, DNA2, DNM2, DOCK1, DXO, ATN1, DSG3, DUSP1, DUSP2, E2F4, ECM1, S1PR3, EDNRA, EEF1B2P2, EFNB2, EIF4G2, ELF3, EN2, ENO1, EP300, EPAS1,
EPHB4, EYA4, ERH, ERN1, ESD, ETFA, ETV4, ETV5, F3, FANCA, FANCD2, PTK2B, BPTF, FANCF, FBLN1, EFEMP1, FGF1, FGF7, FGF9, FGFR4, FHL1, FKBP4, FOXG1, FLII, FOLH1,
FPR1, FRA16D, FYN, G6PD, GALNT1, GAPDH, GAS1, GATA2, GATA4, GCG, GDF2, GDF9, GEM, B4GALT1, CBLIF, GLB1, GLI3, GLO1, GNRH1, GNRHR, SFN, UTS2R, GPER1, GPX2, GRB2,
GRB14, GRM4, CXCL2, GSTM3, GTF2H1, GTF2H4, GZMA, H1-0, H2AX, HDGF, CFHR1, NRG1, HIC1, UBE2K, HLA-DMA, MNX1, HLA-DPB1, HLA-DRB4, HLA-F, HMGA1, HMMR, HMOX1, NR4A1, FOXA2, HNMT,
HNRNPA2B1, HNRNPL, HOXA1, HOXA9, HOXA10, HOXA13, HOXB2, HOXC9, HOXD@, HOXD10, HP, AGFG1, HRH1, HES1, HSD3B1, HSD3B2, HSPA1A, HSPA1B, HSPA2, HSPD1, HSPE1, TNC, IBSP, ID4, IFN1@,
IFNA17, IFNAR1, IFNAR2, IFNB1, IFNW1, IGFBP1, IGFBP7, IKBKB, IL3, IL4R, IL5, IL10RA, IL13, IL18, ILF3, ING1, ING2, INPP4A, INSR, EIF3E, ITGA6, IRS1, ITGAM, ITGAV, ITGB3,
ITPR1, ITPR2, ITPR3, JAK1, JUNB, JUND, KCNH2, KCNN3, KIF5A, KIR3DL1, KIT, KLK2, KNG1, KIFC1, KIF22, KRT6B, KRT9, KRT18, LAMC2, STMN1, LCN1, LCN2, LCP2, LDHB, LEPR,
LETM1, LGALS4, LGALS7, LIG1, LIG3, LIMK1, LMX1A, LOX, LOXL1, LRPAP1, LTB, LTBR, BCAM, TM4SF1, MXD1, SMAD2, SMAD3, MAGEA3, MAP4, MAP6, MAS1, MAT1A, MCM7, MEIS2, MFGE8,
CD99, MKI67, KMT2A, FOXO4, NR3C2, MMP8, MMP10, MMP16, MOS, CD200, MSI1, MSR1, MT1JP, MT1X, MT2A, MT-CYB, NUDT1, MTNR1B, MUC2, MUC4, MUTYH, MYBL2, MYD88, MYLK, NEDD4,
NEDD8, NELL1, NF2, NFATC1, NFIX, NFKB2, NGFR, NME2, NOS1, CCN3, NUCB2, OPCML, TNFRSF11B, OTX1, OXA1L, P2RY1, PA2G4, PEBP1, PAEP, PAX2, PAX5, PCBP2, PCMT1, CDK16, PDC,
PDE4D, PDGFRA, PDK1, PDK4, ENPP2, PECAM1, SERPINF1, PENK, PFKFB3, PFN1, PGAM1, PGF, PGM5, PGR, PIK3C3, PITX2, PKD2, PKP2, PLAG1, PLAUR, PLOD1, PLOD2, PLXNA1, PODXL, POLD1,
PON2, POU4F2, MED1, PPM1A, PPM1B, PPP1CA, PPP2CB, PPP2R2A, PPP3CC, PPP5C, PRF1, PRKACG, PRKD1, MAPK9, MAP2K2, PROS1, PRSS8, HTRA1, PSEN1, PSG2, PSMB1, PSMD1, PSMD12, PTCH1, PTGIS,
PTK6, PTMA, PTMAP4, PTX3, PVR, PXN, RAB1A, RAB27B, RAD21, RAD51, RAP2B, RARRES1, RASA1, RBBP8, RBP1, RELB, REN, RENBP, RET, RFC1, RGS4, RING1, RIT1, RMRP, RNASE3,
RNF2, SNORD15A, RNY1, RNY3, RNY4, RNY5, ROBO1, RPL10, RPS14, RREB1, RRM1, S100A6, S100A7, S100A11, CCL1, CCL17, CCL18, CCL21, CCL22, SDHB, SEA, SELL, SEMG1, SH3BP2, FBXW4,
SHH, SHMT1, ST6GAL1, SKP2, SMTN, SLC6A2, SLC12A3, SLPI, SNAI2, SMARCA1, SMN1, SMN2, SIGLEC1, SNRNP70, SOAT1, SORD, SOX1, SOX5, SOX10, SPN, SPRR2A, SRI, SREBF2, SRY, TRIM21,
SST, SSTR1, SSTR3, STRN, STX1A, SUV39H1, VAMP2, TAL1, CNTN2, TAFAZZIN, TBX5, TBX3, HNF1A, TCF7L2, TCF21, PRDX2, TEAD4, TEF, TEK, TERF2, TFAP2A, TFAP2C, TFDP1, TFPI, TFRC,
TGFB3, TGFBI, TGFBR2, TGFBR3, TGM2, THBD, THBS2, THM, TJP1, TLN1, TLR3, TM7SF2, TOP1, TOP3A, TPH1, TPM2, HSP90B1, TRAF2, TRAF6, TRG-GCC2-6, TRIO, TRPM2, TTK, TYRO3, UCN,
SLC35A2, UMOD, UCK2, UMPS, UTY, VCL, VEGFB, VGF, VHL, VIP, TRPV1, WNT1, WNT6, WNT7A, WNT7B, XBP1, XPA, XRCC2, YY1, ZKSCAN1, ZNF154, ZNF165, ZNF189, SLC30A1, LAPTM5,
USP7, CCDC6, AXIN1, AXIN2, BAP1, EOMES, MAD1L1, ULK1, CUL4B, CUL3, GEMIN2, MMP23B, YARS1, RGS20, RUVBL1, UNC5C, SOCS1, TNKS, EIF3A, EIF3B, EIF3D, SRSF9, B4GALT3, MBTPS1, GPAA1,
ADAM15, CD164, TNFRSF14, RAB11A, DLK1, TNFRSF10C, TNFRSF10B, TRIM24, INPP4B, IQGAP1, NRP1, APLN, IER3, SPHK1, SQSTM1, BCL10, MBD4, USP13, MAP3K14, CLIC3, RNF8, SPAG9, SART1, CCNB2, ATG12,
EXO1, TMSB10, SCAF11, OSMR, DEDD, MTA2, DLG5, PTTG1, MAPKAPK2, S1PR2, SOCS6, NHERF2, SLIT2, PPIG, KL, RECQL5, SELENOF, LPXN, NTN1, ATG5, TBPL1, NPEPPS, EEF1E1, BAG3, TP53I3,
MACROH2A1, APOBEC3B, WTAP, RAB36, ISG15, FEZ1, MDC1, PHF14, KDM4A, GREB1, ZSCAN12, KMT2B, BCLAF1, PIEZO1, KEAP1, MELK, TLK1, NUAK1, PAN2, HS3ST3B1, MVP, HNRNPDL, DMTF1, PDCD6, ABCB6,
EDIL3, ARPC4, SGK2, PDIA6, LPAR6, DHRS9, RBM5, DDX39A, CDK2AP2, STAG1, NET1, DLEU1, NDRG1, PEMT, MYCNOS, RAPGEF3, GPNMB, MERTK, HOXB13, ENOX2, SEMA4D, FBLN5, CIB2, CIB1, NEBL,
AGR2, HTATIP2, CXCL13, SLC34A2, SLCO1B1, CDC42EP3, P3H4, PDLIM5, MYL12A, TXNIP, PDPN, IGF2BP1, EBP, KDM5B, PLK2, WASF3, FRS2, PGRMC1, NMU, GADD45G, EHMT2, MLLT11, STIP1, KCNQ1OT1, SLC38A3,
SDS, IL24, VAX1, UPK1A, NUDT21, SOX30, UBE2C, RAPGEF4, TPPP, ESM1, WDR5, RPP14, KIF3A, KAT7, PTP4A3, NUDT6, PSIP1, PKP3, PTENP1, ANXA10, CHEK2, POLI, DDX20, POLG2, PDCD10,
PADI2, MAN1B1, SLCO2B1, VASH1, CILK1, ZHX2, SIRT2, SCAP, SNW1, DKK1, KDM2A, KDM1A, SMG1, PEG10, HIC2, CLASP2, KDM6B, STAB1, PLEKHM2, PRRC2C, FBXW11, MAU2, ABCB10, CBX5, BRD4,
SEC11A, SUZ12, NNT, NUP62, SLC7A11, RAB38, IL17RA, IFIT5, CFAP45, CIZ1, BAMBI, TTLL1, ARMC8, BRMS1, PART1, MTHFD1L, CHD5, KLK13, WSB1, NOC2L, DGCR5, GNL3, NUPR1, TBL2, USP21,
MLH3, NOX1, FOXP1, DKK3, AFF4, NAAA, GLS2, IL17B, BMP10, BHLHE22, SLCO1B3, LAMTOR2, ASAP1-IT1, UBE2T, DROSHA, TBK1, RACGAP1, BLNK, RMC1, LINC00312, NRBP1, STRN3, PSAT1, SLC39A2, OBP2A,
TLX3, ERVW-1, DUOX2, IL20, GEMIN4, PI15, NDUFA13, ING4, LINC00328, DCTN4, HSPA14, IPO11, PLCE1, GOLM1, TLR7, MEX3C, ZBTB7A, WNT16, TRPV2, DCDC2, ISYNA1, GTSE1, SIRT7, SIRT6, RAB14,
IL23A, METTL13, RTRAF, SF3B6, INPP5K, RIPK4, SOX18, DGCR8, DLL4, UGT1A7, UGT1A6, UGT1A9, CCNJ, SLC35F2, LY6K, NSD3, PINX1, TESC, MARCHF1, FEZF2, ATG2B, RALGPS2, PBRM1, P3H2, NAT10,
ZNF654, TMEM40, LAPTM4B, HJURP, SAGE1, IL17RB, FERMT1, NPLOC4, KDM3A, ECHDC1, HDAC8, GABRQ, CCL28, TCIM, AGPAT4, PNO1, SMYD2, KIF15, CHPT1, RLFP1, AKR1B10, PNPLA2, RAB25, PAK5, SLURP1,
RALGAPA2, ADGRG6, DANCR, ARID1B, MTUS1, PCDH10, ZBTB2, KLHL1, RDH14, ANKRD36B, CCAR2, TLNRD1, HPSE2, BCAN, PIEZO2, DMRTA1, LHPP, XYLT2, ERAP2, PDLIM2, COP1, SMYD3, MTARC1, DDX31, IL25,
CDCP1, MRPL41, SLC26A6, CDK15, MARCKSL1, GATM, CENPM, TRPM8, PLEKHF1, CENPO, BIRC7, MCPH1, VTCN1, CENPU, LIN28A, CAMKMT, ZDHHC11, SETD6, NANOG, DHDDS, WLS, LINC00574, SPHKAP, TET1, PPP1R2C,
TSGA10, ITIH5, TMX1, PDRG1, NECTIN4, MAP1LC3B, NUAK2, TLR10, SH3BGRL3, SOX7, BCL2L12, SESN2, ITCH, ANGPTL6, HSDL2, ING5, LZTS2, NKX6-2, ACSS1, SNORD35B, ZGPAT, NTNG2, KDM2B, IL17RC, MIR503HG,
HAVCR2, RSPO3, SNHG12, SNORD14B, SNORD14C, SNORD14D, SNORD14E, SLC45A3, SCIN, WNT3A, UNC5A, MED30, CCDC34, TMEM129, MEX3A, DNER, ARHGAP18, FOXQ1, CYTOR, IL17F, ESCO1, SLC26A8, ANIB1, SLC16A10, ALKBH2,
FOXR2, CTCFL, ROMO1, LINC00355, PRIMA1, SLC38A6, LINC00526, LYPD4, NLRP4, TTL, CDCA2, LINGO2, TMPRSS6, RASSF6, BICDL3P, LCE4A, APOBEC3A, APLF, SLC39A11, RWDD4, RTKN2, ALKBH3, RSPH9, LINC00612, ZBTB38,
CASC2, TINCR, STK32C, ANKRD52, PRECSIT, LAMA1, WDR62, LINC00319, HCG22, HOXA-AS2, TUSC1, LIN9, ZAR1, IFNE, IL31, SNHG5, LIN28B, GSEC, LINC00511, TEX19, MBNL1-AS1, CASC15, MIRLET7E, MIRLET7G, MIRLET7I,
MIR106A, MIR10A, MIR122, MIR125A, MIR127, MIR134, MIR187, MIR188, MIR199B, MIR20A, MIR206, MIR212, MIR217, MIR22, MIR23A, MIR24-1, MIR27A, MIR29A, MIR296, MIR30A, MIR30B, MIR30E, MIR320A, MIR34B, MIR34C,
MIR7-1, MIR7-2, MIR7-3, MIR99B, MIR17HG, HCG18, MIR148B, MIR302B, MIR325, MIR328, MIR338, MIR345, MIR374A, MIR196B, MIR375, MIR377, MIR379, MIR381, MIR423, DUXAP10, LURAP1, MIR31HG, MIR448, MIR449A, MIR20B,
MIR433, MIR452, MIR485, MIR489, MIR491, MIR202, MIR493, MIR495, MIR496, MIR525, MIR517A, MIR519D, MIR506, MIR486-1, MIR455, SNHG6, KRT126P, CRNDE, MNX1-AS1, NORAD, LGALS7B, FUT2BP, NME1-NME2, SNHG20, MIR539,
MIR487B, MIR542, MIR33B, MIR558, MIR574, MIR605, MIR612, MIR613, MIR615, MIR616, MIR621, MIR636, MIR639, MIR652, MIR653, CASC8, MUC5B, LINC00460, HULC, OIP5-AS1, NBAT1, MIR758, MIR454, CDKN2B-AS1, MIR300,
VTRNA2-1, MIR374B, MIR934, MIR940, SLCO4A1-AS1, IQANK1, KPLCE, VIM2P, SYCE1L, MIR1224, TRAP, DIP, MIR1184-1, MIR1265, MIR1298, MIR1231, MIR1270, MIR1236, MIR1244-1, ZEB2-AS1, ALL1, MIR4288, MIR2909, MIR4324, MIR3619,
MIR3658, MIR3622A, MIR3666, LINC01672, LUCAT1, GAS6-DT, SACS-AS1, MIR497HG, LINC01605, ARPC4-TTLL3, PMF1-BGLAP, MIR4695, MIR4500, MIR4735, MIR4492, MIR4511, NNT-AS1, LINC00536, OXCT1-AS1, ARAP1-AS1, LINC-ROR, PANDAR, SCHLAP1, CCAT2, PCBP2-OT1,
ELF3-AS1, TP53COR1, SNHG14, G2E3-AS1, LINC01638, CCEPR, MDC1-AS1, LOC111365141, H3P8, H3P42
